Peroxisome Proliferator Activated Receptor Signaling Pathway (GO:0035357)
Homo sapiens, Enrichr library GO Biological Process 2026

Set type: genes annotated to a Gene Ontology biological process
Resource: http://www.geneontology.org/

Genes (9):
ACTN4, ALOXE3, FAM120B, NCOA1, NCOA2, PDK3, PPARA, PPARG, RXRA
